muscle alpha-actinin binding
Caenorhabditis elegans, Gene Ontology annotations

Binding to muscle isoforms of actinin. Muscle alpha-actinin isoforms are found in skeletal and cardiac muscle and are localized to the Z-disc.

Identifier: GO:0051371
Parent terms: is a alpha-actinin binding
Aspect: molecular function
Evidence codes: IBA biological aspect of ancestor

Genes annotated directly (2):
- alp-1 (LIM zinc-binding domain-containing protein;PDZ and LIM domain protein Zasp): enables, IBA
- ZK1321.4 (PDZ domain-containing protein): enables, IBA
